# protein de-2-hydroxyisobutyrylase activity

Organism: Xenopus laevis
Source: Gene Ontology annotations
Aspect: molecular function
Evidence codes: IEA electronic annotation; ISS sequence or structural similarity

Catalysis of the reaction: H2O + N6-(2-hydroxyisobutanoyl)-L-lysyl-[protein] = 2-hydroxy-2-methylpropanoate + L-lysyl-[protein].

Genes annotated directly (1):
- hdac3.S (histone deacetylase 3 S homeolog): enables, ISS; IEA

Identifier: GO:0160010
Parent terms: is a hydrolase activity, acting on carbon-nitrogen (but not peptide) bonds, in linear amides
